Organism: Homo sapiens
Source: Harmonizome dataset CCLE Cell Line Gene Mutation Profiles
Set type: cell line
Association: gene-cell line associations by mutation of gene in cell line
Measurement: gene mutation by hybrid capture sequencing

Genes (120):
HEPH TNNI3K WNK4 BCR HNF1A TGFB3 NFIA ADCK1 NIN MAF NR1H2 CBFA2T3 EPHA6 CACNB2 FLI1 MAP2K1 ILK RPTOR NPR1 GLI1 GUCY2C TP63 RANBP17 NOTCH1 DNMT1
ALPK2 SEPTIN9 ADCK5 HIPK1 RASGRF1 CARD10 HERC2 PGGT1B HIF1A CHD9 EIF4A1 HSP90AB1 CLTCL1 MAP3K14 CEP43 ERBB2 UBE3B SRPK1 CXCL12 NPRL2 NIPBL SCD5 MTUS2 NEK10 PAX3
AKAP12 RIMS2 TP53 BCL3 TRPS1 FGFR3 LIMK2 GAB1 KDM6A N4BP2 ETV1 TTN DACH1 MAML3 NACA CDC42BPB CUBN FN1 AURKC MECOM NCAM1 PLD1 MAMDC4 PRKDC PIK3C2A
KALRN RIPK3 PICALM PRKCA ING1 ALPK1 PLK2 CSNK1A1L NGFR MAP2K6 EPHB1 DFFA ITPR1 PNMT GRIA3 LRP1B PAXIP1 SLK CYP1B1 DST TMEM123 CTDSPL PIK3C2G PDE4DIP MYH1
TSSK3 KLK7 LAMA1 NCOA2 MAP3K4 CBL VEGFC NEK3 MAST4 CSF1R AKAP6 MYLK COL1A1 THBS3 MASTL RECQL4 KNL1 GRK7 LPP FANCI

Gene list: KYSE180
disease: carcinoma, squamous cell (Cell Line Ontology, CLO_0007130)
